long-chain fatty acyl-CoA oxidase activity
Xenopus tropicalis, Gene Ontology annotations

Catalysis of the reaction: a long-chain 2,3-saturated fatty acyl-CoA + O2 = a long-chain (2E)-enoyl-CoA + H2O2.

Identifier: GO:0120524
Parent terms: is a acyl-CoA oxidase activity
Aspect: molecular function
Evidence codes: IBA biological aspect of ancestor

Genes annotated directly (2):
- acox1 (acyl-CoA oxidase 1, palmitoyl): enables, IBA
- acox2 (acyl-CoA oxidase 2, branched chain): enables, IBA
